capitellum
Drosophila melanogaster, Alliance of Genome Resources curated wild-type expression

Bulbous, distal-most segment of the haltere.

Identifier: FBbt:00004784
Parent terms: is a appendage segment; part of haltere

Genes expressed here (3):
- ds (dachsous): (third instar larval stage, in situ reporter) PMID:7601355
- per (period): (adult stage, in situ reporter) PMID:19874792
- nan (nanchung): (adult stage, in situ reporter) PMID:19874792
